Organism: Danio rerio
Source: Alliance of Genome Resources curated wild-type expression
Aspect: zebrafish anatomy

Genes expressed here (2):
- drd1b (dopamine receptor D1b): (Pharyngula:Prim-15, RNA in situ) PMID:17393486
- fgf8a (fibroblast growth factor 8a): (Pharyngula:Prim-25, RNA in situ) PMID:9609821

Structure: infundibulum
Brain structure which is a short stalk connecting the neurohypophysis with the brain. Axons of secretory cells in the floor of the diencephalon traverse the infundibulum and terminate in the neurohypophysis.
Identifier: ZFA:0001199
Synonyms: hypophysial stalk; infundibulum of hypothalamus; pituitary stalk
Parent terms: is a anatomical entity; is a multi-tissue structure; part of neurohypophysis
